Gene set: positive regulation of mitotic nuclear division (GO:0045840)
Species: Caenorhabditis elegans
Database: WormEnrichr library GO Biological Process 2018
Set type: genes annotated to a Gene Ontology biological process

Genes (9):
scc-2, ndc-80, egl-44, spdl-1, egl-46, rod-1, prg-1, atx-2, knl-3
